Compounds and their targets, Probes & Drugs
Organism: Homo sapiens

PD128110: PTH1R (cellular pActivity 7.74)
DPC AJ1951 acetate: PTH1R (cellular pActivity 7.92)
PTHrP-(1-36): PTH2R (agonist; biochemical pActivity 5.7); PTH1R (agonist; biochemical pActivity 6.5)
PTH-(1-34) (rat): PTH2R (agonist; biochemical pActivity 8.35); PTH1R (agonist; biochemical pActivity 7.15)
TIP39-(7-39) (human/bovine): PTH2R (antagonist; biochemical pActivity 7.1); PTH1R (antagonist; biochemical pActivity 8.2)
PTHrP-(1-21)/PTH-(22-34) (human): PTH2R (antagonist; biochemical pActivity 7.5); PTH1R (agonist; biochemical pActivity 7.7)
TIP39-(7-39) (mouse): PTH2R (antagonist; biochemical pActivity 8.2)
SEMPARATIDE: PTH2R (modulator)
MLK3 Inhibitor: PTK2 (biochemical pActivity 4.81)
PD004489: PTK2 (biochemical pActivity 5.42); PTK2B (biochemical pActivity 6.85)
PD134613: PTK2 (biochemical pActivity 5.54); EGFR (cellular pActivity 7.7)
PD134610: PTK2 (biochemical pActivity 5.62); EGFR (cellular pActivity 7.22)
FAK inhibitor 5: PTK2 (biochemical pActivity 5.68)
PD134612: PTK2 (biochemical pActivity 5.72); EGFR (cellular pActivity 7.7)
Y15: PTK2 (biochemical pActivity 6.0)
Pyk2-IN-2: PTK2 (biochemical pActivity 6.22); PTK2B (biochemical pActivity 8.19; cellular pActivity 7.01)
Casein Kinase II Inhibitor IV: PTK2 (biochemical pActivity 7.03)
Y11: PTK2 (biochemical pActivity 7.3)
PD218609: PTK2 (biochemical pActivity 7.72); PTK2B (biochemical pActivity 6.17)
PD243535: PTK2 (biochemical pActivity 7.72); PTK2B (biochemical pActivity 7.82)
PD145152: PTK2 (biochemical pActivity 7.75)
PD142738: PTK2 (biochemical pActivity 7.83; cellular pActivity 7.98)
PD142736: PTK2 (biochemical pActivity 7.84; cellular pActivity 8.12)
FLT3-IN-17: PTK2 (biochemical pActivity 7.92)
PD142731: PTK2 (biochemical pActivity 7.95; cellular pActivity 8.02)
PD142740: PTK2 (biochemical pActivity 7.97; cellular pActivity 7.8)
PD142734: PTK2 (biochemical pActivity 7.9; cellular pActivity 7.79)
PD142729: PTK2 (biochemical pActivity 8.01; cellular pActivity 8.01)
MY-1576: PTK2 (biochemical pActivity 8.1)
PD142730: PTK2 (biochemical pActivity 8.33; cellular pActivity 7.95)
CEP-37440: PTK2 (biochemical pActivity 8.51); ALK (biochemical pActivity 8.47; cellular pActivity 7.4); INSR (biochemical pActivity 6.89)
BI-4464: PTK2 (biochemical pActivity 8.7; cellular pActivity 7.78)
PD218989: PTK2 (biochemical pActivity 9.03); PTK2B (biochemical pActivity 7.46)
FAK inhibitor 2: PTK2 (cellular pActivity 10.15)
PF-719: PTK2 (cellular pActivity 5.11); PTK2B (biochemical pActivity 7.6; cellular pActivity 6.01)
PD216465: PTK2 (cellular pActivity 7.08)
PD216464: PTK2 (cellular pActivity 7.14)
PD216472: PTK2 (cellular pActivity 7.16)
PD216457: PTK2 (cellular pActivity 7.24)
PD216470: PTK2 (cellular pActivity 7.28)
